Set: regulation of saliva secretion
Species: Homo sapiens
Database: Harmonizome dataset GO Biological Process Annotations 2015
Description: Any process that modulates the frequency, rate or extent of the regulated release of saliva from a cell or a tissue. (Gene Ontology, GO_0046877)
Link: http://amigo.geneontology.org/amigo/term/GO:0046877
Set type: biological process

Genes (7):
- ADRB1 (adrenoceptor beta 1)
- AQP1 (aquaporin 1 (Colton blood group))
- FGF10 (fibroblast growth factor 10)
- OPRK1 (opioid receptor kappa 1)
- TAC1 (tachykinin precursor 1)
- TAC4 (tachykinin precursor 4)
- TACR1 (tachykinin receptor 1)
